Cell type: Basal cell, Lung, Lung Adenocarcinoma
Species: Homo sapiens
Database: CellMarker 2.0
Cell Ontology: CL:0000646
Papers: Single-cell RNA sequencing reveals distinct tumor microenvironmental patterns in lung adenocarcinoma. Oncogene 2021 (PMID 34663877)
Tissue: Lung
Condition: Lung Adenocarcinoma

Marker genes (4):
- KRT17 (keratin 17): experiment (PMID 34663877)
- KRT5 (keratin 5): experiment (PMID 34663877)
- NGFR (nerve growth factor receptor): experiment (PMID 34663877)
- TRP63: experiment (PMID 34663877)
